Organism: Mus musculus
Source: Gene Ontology annotations
Aspect: molecular function
Evidence codes: IBA biological aspect of ancestor; IEA electronic annotation; ISO sequence orthology; ISS sequence or structural similarity

Genes annotated directly (2):
- Aqp1 (aquaporin 1): enables, ISS; IBA; ISO; IEA
- Aqp2 (aquaporin 2): enables, IEA; ISO

Further genes annotated to more specific terms (4):
- Aqp11 (aquaporin 11)
- Aqp3 (aquaporin 3)
- Aqp7 (aquaporin 7)
- Aqp9 (aquaporin 9)

GO term: glycerol transmembrane transporter activity
Enables the transfer of glycerol from one side of a membrane to the other. Glycerol is 1,2,3-propanetriol, a sweet, hygroscopic, viscous liquid, widely distributed in nature as a constituent of many lipids.
Identifier: GO:0015168
Parent terms: is a carbohydrate transmembrane transporter activity; is a polyol transmembrane transporter activity
Child terms with annotated genes: glycerol channel activity (4)
